Organism: Mus musculus
Source: miEAA, GO Annotations indirect mature

microRNAs (3):
- mmu-miR-3082-5p
- mmu-miR-3105-5p
- mmu-miR-665-3p

microRNA set: membrane disassembly (GO:0030397)
